# GNF-PF-2954

Organism: Homo sapiens
Source: DGIdb

Targets (6):
- APAF1 (apoptotic peptidase activating factor 1): DTC
- BAZ2B (bromodomain adjacent to zinc finger domain 2B): DTC
- EHMT2 (euchromatic histone lysine methyltransferase 2): DTC
- KDM4A (lysine demethylase 4A): DTC
- MITF (melanocyte inducing transcription factor): DTC
- SMAD3 (SMAD family member 3): DTC
